DBTRG05MG CENTRAL NERVOUS SYSTEM
Homo sapiens, Enrichr library Cancer Cell Line Encyclopedia

Set type: genes highly expressed in a cancer cell line relative to other lines
Resource: https://portals.broadinstitute.org/ccle/home

Genes (74):
SHC4, CUL4B, GATD3, ESRG, SFRP2, RHOJ, SOX3, SULF1, NDP, NPR2, PADI2, LINC00460, FGFRL1, LOC283483, FLG, FAM13C, OGDHL, NTRK2, PRSS35, SPAG4, KCNH5, POPDC1, CNIH3, EGF, MCF2,
MFAP5, LYPD6, SPMIP6, PRSS33, ADRA1B, SIAH3, PTPRB, CEND1, LINC00052, TGFA, TSHZ2, MAB21L1, PAK3, LSAMP, CPA6, MGARP, C5orf46, PCDH20, DIRAS3, CD276, SH3BGR, MT3, CDH4, GGT7, NPFFR2,
SYTL5, TMPRSS15, KCTD4, CPA4, PDE1C, RPRM, LRRC17, PIPOX, HTR7, LOC100506684, TMOD1, TNFSF4, NR2E1, RGMA, PRND, PPP2R2B, GAP43, SEC14L2, ANKRD35, FABP7, COL11A1, TCEAL7, C1GALT1C1, FAT3
